Organism: Homo sapiens
Source: DSigDB
Evidence: text mining of abstracts

Genes named with it (16):
- ATN1 (atrophin 1): PMID 20698950, 24659515, 21757725, 24700593, 20615568
- ATP1A3 (ATPase Na+/K+ transporting subunit alpha 3): PMID 21445005, 21256901, 22114704, 24700593, 22342813, 24135297
- CCK (cholecystokinin): PMID 23328697, 21757725, 21757725, 22700971, 24695226, 21469090
- HLA-DRB5 (major histocompatibility complex, class II, DR beta 5): PMID 20822907, 23275943, 24991299, 20406817, 22889567, 21421666
- IL10 (interleukin 10): PMID 20872834, 21886831, 20052476, 22397822, 24667616, 23973922
- IL27 (interleukin 27): PMID 21307291, 21307291, 22004923, 22004923, 22004923, 21683614
- IL6 (interleukin 6): PMID 21849681, 21784863, 20472585, 21307291, 22218461, 24298015
- NELFCD (negative elongation factor complex member C/D): PMID 21034827, 20403461, 22580539, 21256901, 21307291, 20522786
- NFKB1 (nuclear factor kappa B subunit 1): PMID 20406817, 20698950, 20483763, 23678609, 19948723, 19856414
- NFKB2 (nuclear factor kappa B subunit 2): PMID 23837874, 22003189, 24324812, 19856414, 24297055, 20512034
- NOD1 (nucleotide binding oligomerization domain containing 1): PMID 20431259, 23328697, 23688098, 21757725, 22283724, 20816488
- OPTN (optineurin): PMID 22700971, 20472585, 21886831, 22218461, 23936340, 22004923
- POLD4 (DNA polymerase delta 4, accessory subunit): PMID 23837874, 21659536, 23868940, 22752913, 20512034
- TLR2 (toll like receptor 2): PMID 23737265, 23737265, 22114704, 21410503, 20472585, 22283724
- TLR4 (toll like receptor 4): PMID 22283724, 23019338, 20816488, 20052476, 22750073
- TNF (tumor necrosis factor): PMID 24363518, 24265438, 21445005, 21893047, 23425136, 20052476

Compound: N-Acetylmuramyl-L-alanyl-D-isoglutamine
